# EW8

Organism: Homo sapiens
Source: Enrichr library DepMap CRISPR GeneDependency CellLines 2023
Set type: genes whose CRISPR knockout reduces the fitness of a cancer cell line
Resource: https://depmap.org/

Genes (396):
AARS2, AARSD1, AASDHPPT, ABHD11, ACSL3, ADAT2, ADAT3, ADH5, AHCYL1, AIFM1, AKIRIN1, AKR1B15, ANKRA2, ANKRD52, APH1A, ARF3, ARHGAP21, ARHGEF2, ARL4D, ARPP19, ASCC3, ASH2L, ASIC1, ASPHD2, ATF7IP,
ATP23, BARD1, BCL11B, BLTP2, BORCS8, BSN, C1D, C1QTNF4, C5orf15, CA5A, CAPNS1, CARM1, CARNS1, CARS2, CCNE1, CCP110, CDH11, CEP104, CEP55, CEPT1, CFAP276, CFAP410, CHCHD3, CIART, CIP2A,
CLK2, CLPB, CMIP, COQ2, COQ5, COX4I1, COX6B1, COX6C, COXFA4, CSH2, CSTF2, CYB5B, CYC1, DARS2, DAXX, DDN, DICER1, DIP2B, DIPK1A, DLX5, DMRTC2, DNAAF5, DNAJA1, DNLZ, DPH2,
DPH6, DROSHA, DUOXA2, DUSP12, DUXA, EARS2, EMC1, ENO1, EP300, EPC2, EPN3, EPOP, ERAL1, ERBB2, ETV2, ETV6, FANCF, FANCM, FASTKD5, FDX1, FGFR1OP2, FIMP1, FKBP1A, FLI1, FLII,
FOXO3, FXYD1, GASK1B, GATC, GCN1, GCSH, GGCX, GLRX3, GLRX5, GMFG, GNAQ, GNG5, GOT2, GPI, GRN, GRSF1, H2AC25, H3C1, H3C11, H3C4, HCFC1R1, HEMK2, HLA-A, HNRNPA0, HNRNPA1,
HNRNPA2B1, HOXC10, HOXC4, HSD17B10, HSP90AB1, HSPA14, HUS1, IBA57, IDH3A, IGF1R, IGFLR1, IL18, INHBE, IRS2, ISCA1, ISYNA1, JAK3, KATNB1, KCNJ9, KDM8, KIF14, KIF22, KLF16, KMT5B, KRAS,
KRTAP4-3, LARP4, LARS2, LDOC1, LGALS9B, LIG1, LIG3, LIN7C, LMNA, LOXL3, LRRC37A3, LSM12, LTF, LUC7L2, MARCHF9, MCEE, MECR, MED10, MED19, MEIOC, METTL1, METTL15, METTL17, MIOS, MIPEP,
MMGT1, MRE11, MRPL16, MRPL17, MRPL2, MRPL20, MRPL23, MRPL28, MRPL3, MRPL40, MRPL44, MRPL46, MRPL47, MRPL50, MRPL54, MRPL58, MRPL9, MRPS18B, MRPS2, MRPS25, MRPS26, MRPS28, MRPS31, MRPS35, MRPS6,
MRPS7, MT1X, MT2A, MTF1, MTFMT, MTG1, MTIF2, MTO1, MYBL2, MYG1, NAGLU, NARS2, NCSTN, NDUFA10, NDUFA2, NDUFA6, NDUFA8, NDUFAF3, NDUFB4, NDUFB8, NDUFS2, NDUFS3, NFATC2IP, NGLY1, NGRN,
NIPBL, NME2, NOA1, NPEPPS, NR0B2, NR2C2AP, NRBF2, NSMCE1, NSUN4, NUP188, NWD1, NXT1, OAS3, OLFML3, OR1D5, OR4C46, OR4N2, OR6C6, OR7G3, OR9G1, P2RX3, PABIR1, PALB2, PARL, PARN,
PARS2, PC, PCM1, PDCD5, PDCD6IP, PDSS1, PDZK1, PEX11B, PGLS, PHC1, PI4KB, PIK3CA, PITRM1, PKHD1, PLEKHF2, PNKP, POLE3, POLG, POLQ, POLR2M, PPA2, PPIH, PPP1CC, PRDM10, PRKRIP1,
PRPF39, PSMG1, PTBP1, PTCD1, PTH2, PTP4A2, PTTG1, PUM1, PYM1, RAB11A, RAD54L2, RARS2, RBM10, RCOR2, REX1BD, RHBDF1, RHOC, RHOF, RIN1, RNASE13, RNASEH2C, RNF168, RNF181, RNF40, RPE65,
RPRD1B, RPUSD3, RPUSD4, RRAD, RTRAF, RTTN, RYR1, SCARF2, SCGB1D1, SCO1, SEC62, SEPHS2, SEPSECS, SETDB1, SHB, SINHCAF, SIRT2, SLC22A13, SLC25A26, SLC25A28, SLC25A33, SLC25A5, SLC25A51, SLC33A1, SLC3A2,
SLC4A5, SMARCA4, SMIM3, SNX12, SOWAHC, SOX2, SPAG5, SPIC, SREK1, SRRM2, SSX5, STAG1, STAMBP, SUGP2, SUZ12, SWSAP1, TADA2A, TADA3, TBC1D10C, TBC1D28, TBL1XR1, TEDC2, TIMM17B, TLCD3B, TMEM167A,
TMEM242, TNFRSF8, TNPO1, TOMM70, TPH2, TPRKB, TRAF4, TRIM8, TRPM4, TSLIG3C, TUBB4B, TUBD1, TXNRD1, UBA5, UBAP2L, UBE2E3, UBE2V1, UCHL5, UFL1, UFM1, UNC50, UQCC1, UQCRQ, USE1, USP18,
VPS53, VTI1B, WARS2, WDR4, WDTC1, XYLT2, YBX3, YJEFN3, YME1L1, YTHDF2, ZBTB12, ZC3H13, ZEB2, ZNF143, ZNF486, ZNF536, ZNF593, ZNF629, ZNF792, ZNF793, ZRANB2
